Malignant tumor of peritoneum
Homo sapiens, DisGeNET, all sources

UMLS: C0153467
Class: Neoplastic Process

Score 0.1 to 0.3 (1):
BRCA1

Score below 0.1, mostly text-mined (22):
BRCA2, AKT1, ANGPT1, CEACAM5, CEACAM3, CEACAM7, CRYZ, NQO1, HGF, IL10, KRAS, PGC, MAP2K7, PSG2, TEK, TNF, TWIST1, VEGFA, FBXW7, IL33, MUC16, MIR21
